Disease: Li-Fraumeni syndrome 2
Species: Xenopus laevis
Database: Alliance of Genome Resources disease annotations
Description: A Li-Fraumeni syndrome that has material basis in heterozygous mutation in the CHEK2 gene on chromosome 22q12.1.
Identifier: DOID:0111504
Synonyms: cancer predisposition syndrome, CHEK2-related; LFS2; TPDS4; tumor predisposition syndrome 4; tumor predisposition syndrome 4, breast/prostate/colorectal
Parent terms: is a Li-Fraumeni syndrome; is a Tumor Predisposition Syndrome
Evidence codes: IEA electronic annotation

Associated genes (1):
- chek2.L (checkpoint kinase 2 L homeolog): implicated via orthology, IEA based on CHEK2 (Hsa)
